Organism: Homo sapiens
Source: ChEA3 tissue library, muscle
Content: genes co-expressed with the factor in samples of this tissue

Co-expressed genes (300):
ZNF524, ZNF865, ATP5F1D, FASTK, CUEDC1, MAF1, CPTP, TBC1D17, MAP3K10, SLC2A4RG, USF2, MAP2K2, MAP2K7, ZNF579, CTDNEP1, SHARPIN, PLCD3, MOB2, FAM89B, SPSB3, DEXI, ZNF784, FXYD1, HSF1, MYPOP,
TLE5, FOXO4, RSAD1, SSU72, ZER1, CCDC106, MRPL38, GTPBP6, NLRX1, TESK1, HEXD, DECR2, SIRT3, DNAJC4, DVL1, D2HGDH, ATG4D, MACROD1, COX6A2, ARAF, NPEPL1, C16orf86, UBL7, GAMT, ORAI1,
PWWP2B, AURKAIP1, SH2B2, SDR39U1, MRPS24, UBXN1, NR1H2, CHCHD10, FBXW4, HCFC1R1, SCN1B, DMTN, FBRSL1, CUEDC2, AKT1S1, NUDT8, ARL2, TMEM143, ASB10, ALKBH7, PTGES2, FBXW5, EEFSEC, LRRC14B, FRS3,
VPS4A, CHMP6, METTL25B, LSM10, HDAC11, QDPR, CBX7, SPATA2, RNF10, CRAT, CDK11B, MDH2, SMDT1, PDE4A, CACNG6, BAG1, CARM1, VEGFB, LRRC20, PMVK, WDTC1, ACADS, PEX5, RILP, FUZ,
KCTD2, RNPEPL1, TBX1, ENDOG, PRSS56, UCK1, RXRA, BORCS6, PPP1R1A, DENND4B, FAM50B, BCL7B, MIB2, REPIN1, MPND, ST3GAL3, PLPP7, FHOD1, ZNF853, DBNDD1, KEAP1, TLE2, C6orf136, NOL3, DGCR6L,
LMO1, DYNLL2, SURF1, ANKRD35, PROB1, NFIX, THAP7, TOLLIP, CNKSR1, TCF15, CFAP46, DUSP26, SLC25A11, PRICKLE3, RPP25L, ZNRF1, UBAC1, ARX, PGP, DHPS, DYRK1B, PDK2, TMEM201, NATD1, PSMF1,
PPM1J, FO538757.1, THRA, GRK2, IMPA2, OR7E47P, ZNF511, SHISA4, DBNDD2, SLC41A3, PCIF1, POLL, STARD10, KBTBD13, MESP1, RTN2, MRPL34, ASB16, LBX1, WDR62, HSPB6, RAMP1, TAFAZZIN, NDUFS8, TMEM52,
TECR, NHERF2, ABHD14A, ZNF672, TXN2, TMEM203, STK25, JSRP1, TSR3, SP2, GDF1, NDUFV1, RGMA, TMEM205, TMEM150A, UBL4A, ECH1, CCDC92, TMEM11, ULK1, EVI5L, ECI1, NT5M, CLYBL, SLC35A4,
C3orf18, THAP4, PTP4A3, PLEKHM2, UBALD2, TUSC2, STK11, ECSIT, NKAIN1, ILRUN, CTF1, STBD1, UCKL1, CLTB, NEURL1, LDHD, GSTM4, ASB12, TMEM94, POLR2J, CCDC69, IPO13, S100A1, C19orf47, MRPL12,
SNRNP25, BTBD6, MIF4GD, MED25, ADSS1, EXOC3, SLC25A28, EEF1A2, CISD3, CNPPD1, MCRIP2, CIMAP1D, TOM1, CLUH, IRF2BP1, KCNJ12, LYRM9, REXO4, THEM6, NDUFB10, MARCHF2, TEF, MAPK12, KLHL38, CAMTA2,
CYP27A1, HEXIM2, EMC6, FHL3, SCN4B, LIN7B, CCDC97, GYPC, ZNF76, SOX18, ZNF517, CACNG1, NDUFS2, DEDD, ESRRA, POU6F1, ZNF787, TADA2B, DGAT1, MRPL41, POLR3GL, PNPLA2, SLC6A8, RNF220, RGL2,
MLST8, ACADVL, FITM1, ARHGEF10L, SEMA4D, MEF2D, EPN1, TNNC2, GOT2, PERM1, PPP1R3F, NTF4, CHRNA10, COX4I2, CERS1, MAP2K3, PREB, ECHS1, PACS2, THAP11, SAMM50, HOXC10, MAP1LC3A, HIRIP3, TACO1

Transcription factor: ZNF358 (zinc finger protein 358)
